GOBP_CRANIAL_NERVE_STRUCTURAL_ORGANIZATION
Homo sapiens, MSigDB 2026.2.Hs, GO biological process

cranial nerve structural organization

Exact source: GO:0021604

Members (8):
SEMA3F, EGR2, PLXNA3, NRP2, NRP1, PAX2, PLXNA4, SEMA3A
